Organism: Homo sapiens
Source: ChEA3 tissue library, fibroblast
Content: genes co-expressed with the factor in samples of this tissue

Co-expressed genes (300):
DMWD, NFIC, NUMBL, PCGF2, MECP2, ZBTB7A, TTLL3, BCL9L, BRD4, MARK4, SLC27A1, NCOR2, TNRC18, NFIX, SCAMP4, EPN1, BICRA, PLEKHM1, STAT6, CACNA1C, PLEKHG2, NLGN2, MIDN, MGRN1, ZFP36L1,
LRFN3, PLCD3, MYADM, FIZ1, RERE, MLXIP, FARP1, SKI, IL17RA, ATN1, PIP5K1C, ZNF865, KDM6B, CSNK1D, SAMD4B, VEGFB, SSC5D, CMIP, FHIP2B, DAPK2, H6PD, MAN2B2, SNX29, CREBBP, WIZ,
PLBD2, KMT2B, HDAC7, CCDC57, IRS2, RUNX1, CIC, ARHGAP23, NCKAP5L, PACS1, NATD1, DENND2B, PLXNA3, OPA3, ORAI2, EP400P1, FBRS, LRP10, ST3GAL2, SRCAP, MAP3K12, PEAK1, SIRPA, TNK2, MT-ND1,
MAVS, TNS2, FAXDC2, ZMIZ2, BAHCC1, CTDSP1, MLLT6, RP11-263C16.2, PHLDB1, MLLT1, SYVN1, CLIP3, SPEG, DVL3, WDTC1, KDM2A, RILPL1, LTBP3, BAZ2A, TBC1D17, RAI1, RNASE10, SORBS3, SNX33, SH2B1,
CTDNEP1, PEX26, MEF2D, TUBGCP6, TIMP2, ABCC10, GLIS2, GATD1, KDM4B, LENG8, CAMTA2, POLR2A, ATF6B, CTIF, WTIP, RBMS1, RAB11FIP3, MTATP6P1, DNM1, EVC, HIPK4, ENTREP3, UBXN6, C15orf40, MT-ND5,
SLC9A1, ABCA2, PCBP2, MED25, ZMIZ1, CAPS, ECHDC2, MPHOSPH8, TRIM56, ANKLE2, EPB41L1, IQSEC1, CDK11B, AEBP1, CNTNAP1, SETD1B, SLC12A9, KMT2D, FMNL1, VPS53, CUEDC1, CCDC92, CRTC1, ZNF385A, PLEKHM2,
RP11-702C7.2, ZNF358, ZBTB4, SREBF1, SZT2, AC138969.4, PRR12, TRIM8, RPL28, CITED2, GRINA, RXRA, PML, RIPOR1, POM121C, LRP1, TFAP2A, PGPEP1, PPP1R18, SELENON, PCSK7, FBXL7, SEPTIN2P1, RPS6KA5, HIC1,
RP11-666A8.11, SIN3B, DLGAP4, RAB3IL1, SUFU, NOP53, RPL37P4, MTSS2, ZNF337, ZNF827, AP2A2, RP11-715F3.1, ZEB2, TBX3, SOX12, NIBAN3, SPACA6, ZHX3, ASIC1, NCOA6, CNOT12, RHOQP3, ZDHHC8, TOB2, CCDC149,
KLHL21, USF2, CFLAR, ASAP1, HSH2D, FN3K, POLR2J3, PODNL1, PPARD, TWIST2, NUB1, MTND2P8, DAAM2, VGLL4, DOP1B, MTCO2P2, AP1M1, VDR, BOC, TMEM127, SEC16A, SRC, CBX7, FOXP4, RPS26P43,
EHD2, KLHL36, DMPK, PROSER3, NRBP2, MAP4, HDAC10, ADGRA2, MEGF8, MT-ND2, RIN3, PSMC1P5, AKT2, FOSL2, ADAM33, USP36, C1RL, TNS3, MXRA5, ZSWIM4, SPINK9, ITPKB, SCAND2P, SH3GL1, MT-ND3,
MTCO1P3, BRD2, INF2, AL354828.2, KCNB1, ARID1B, POM121, CTB-159G17.3, PLXND1, OSBPL5, KLF2, MTCO1P18, FAM20C, SYMPK, JDP2, SETD1A, TNFSF12, NEK9, EMC10, NAV1, SLC35E1, ZNF321P, RAB5B, MPRIPP1, WHAMM,
ARNT2, RARA, KIAA0930, PPDPF, SYDE1, C4orf36, ZFAND3, MAPK3, PDGFRB, ULK1, NFATC4, RPL35AP35, PRKACA, CD248, CREB3L1, MINK1, PTPN23, BBS5, ZNF707, CA5A, WASF2, DAB2IP, ADM2, AHRR, CCNL2

Transcription factor: MNT (MAX network transcriptional repressor)
